Comephorus dybowskii: curated Gene Ontology annotations
Source: UniProt-GOA
Evidence codes: ISS sequence or structural similarity

11-cis retinal binding (molecular function, GO:0005502)
- rho (Rhodopsin): enables, ISS

G protein-coupled photoreceptor activity (molecular function, GO:0008020)
- rho: enables, ISS

membrane (cellular component, GO:0016020)
- rho: located in, ISS

photoreceptor disc membrane (cellular component, GO:0097381)
- rho: located in, ISS

plasma membrane (cellular component, GO:0005886)
- rho: located in, ISS

G protein-coupled opsin signaling pathway (biological process, GO:0016056)
- rho: involved in, ISS

absorption of visible light (biological process, GO:0016038)
- rho: involved in, ISS

transducin-mediated opsin signaling pathway (biological process, GO:0141190)
- rho: involved in, ISS
